GO term: phagophore
Species: Rattus norvegicus
Database: Gene Ontology annotations
Description: A disk-like structure that expands, rounds up into a cup-shaped structure, and eventually closes around its cargo (for example cytoplasmic components) to become an autophagosome or Cvt vesicle.
Identifier: GO:0061908
Parent terms: is a cellular anatomical structure; part of cytoplasm
Aspect: cellular component
Evidence codes: IBA biological aspect of ancestor

Genes annotated directly (3):
- Atg5 (autophagy related 5): is active in, IBA
- Atg2b (autophagy related 2B): is active in, IBA
- Atg2a (autophagy related 2A): is active in, IBA
